negative regulation of ventricular cardiac muscle cell action potential
Rattus norvegicus, Gene Ontology annotations

Any process that stops, prevents or reduces the frequency, rate or extent of ventricular cardiac muscle cell action potential.

Identifier: GO:1903946
Synonyms: down regulation of ventricular cardiac muscle cell action potential; down-regulation of ventricular cardiac muscle cell action potential; downregulation of ventricular cardiac muscle cell action potential
Parent terms: is a negative regulation of action potential; is a regulation of ventricular cardiac muscle cell action potential; is a negative regulation of cardiac muscle cell contraction
Regulates: negatively regulates ventricular cardiac muscle cell action potential
Aspect: biological process
Evidence codes: ISO sequence orthology

Genes annotated directly (1):
- Bin1 (bridging integrator 1): involved in, ISO
